ZBED2 (zinc finger BED-type containing 2)
Homo sapiens, DoRothEA, low-confidence levels D and E

Confidence scale: A (highest, curated) to E (lowest, predicted from motifs or co-expression)

Confidence E, positive mode of regulation (248):
ANXA8L1 EDARADD TEX101 SLC34A2 LRP2 GALNT6 RAET1L GJB6 RAB25 SFTA3 PLEK2 GJB2 CBLC KIRREL2 CST6 EXPH5 LY6G6C CLCA2 KRT6A FAABTP CXCL17 GPRIN2 KRT5 FLG KPLCE
SLC28A3 TNR KDF1 CWH43 KRT14 NMU KRT73 MAB21L4 USH1G CXADR JUP PPP1R14C SPINK7 CLIC3 CPA4 SERPINB4 IYD NCCRP1 CLDN7 OVOL1 EVPL GRHL1 UNC93A CKMT1B TMEM154
SPRR2B PRSS3 IL22RA1 DSP S100A2 CD3E PLA2G4D CLUL1 EPS8L1 TCERG1L IGFL1 S100A14 HSD17B2 DSC2 FOXE1 CLDN3 LCE2D DSG3 KLK12 SERPINB7 IL36R TTC22 CRB2 KLK11 BCL11B
ABCA12 SPRR3 PAPSS1 TPX2 ANKRD22 C6orf132 CYP2C18 ACER1 KRTDAP RNF222 KLK5 RAET1E AGR3 SLC6A11 SYTL1 RNF128 ESRP2 BBOX1 SPRR1A TGM1 LPAR5 RHCG DEFB123 C1orf116 BICDL1
LTB4R KLK10 MUC21 PTN RASGRP1 CRNN UPK1A PKP3 GINS1 LYPD3 GALNT9 NHERF4 SPINT1 KIF4A PRSS27 GRHL3 SERPINB3 BICDL2 ALOX12B KRT6C DSC3 EFNB3 JAKMIP1 CSTA C12orf56
UGT1A7 AP1M2 IL18 PLCH2 SACK1A TG PPL NEBL CD96 ALDH3A1 CRB3 FOXN1 GPR87 HOPX WNT7B RPTN CEACAM6 C1QL2 CYP4F22 A2ML1 POLQ KRT80 LAD1 SBSN WWC1
TNS4 WFS1 GGTLC1 TTC9 IQANK1 RIPK4 RTKN2 LARGE2 SPINK5 KRT13 FAM167A SACK1H SERPINB12 BARX2 MT4 TRIM29 DAPP1 SDC1 CDH16 ZNF185 COL17A1 ANXA8 LY6D UPK3B MAL2
GPR15LG CD24 FBXL16 TMEM125 KRT32 ARL14 CGN MAL CSTB CDC42BPG DSG1 EPHX3 KRT4 ALOX12 ZNF750 FAM25A COL6A5 GBP6 TMEM79 GJB3 TACSTD2 OTOP3 ATP13A4 TMEM45B SCEL
MROH2A CYSRT1 LIPM RAB38 TMPRSS11D RDH12 SKA3 BNIPL TMPRSS13 TINCR ADGRF4 KLC3 PLA2G3 SMAGP DMKN IL1RN KRT78 IKZF1 EPHA1 SDR9C7 CNFN ITK IL36A KLK8 IL1A
SH3GL3 DUOXA1 PKP1 KLK13 UGT3A2 PTK6 MUC15 TMPRSS11A SULT2B1 CCL20 CALML3 IVL EPGN CRYBG1 PGLYRP3 DTL SERPINB13 LCE3D BSPRY MYCL CDH1 PGLYRP4 TMPRSS11F
